Disease: Radicular Cyst
Species: Rattus norvegicus
Database: Rat Genome Database disease ontology annotations
Description: Slow-growing fluid-filled epithelial sac at the apex of a tooth with a nonvital pulp or defective root canal filling.
Identifier: DOID:9005334
Synonyms: Apical Periodontal Cyst; Apical Periodontal Cysts; Periapical Cyst; Periapical Cysts; Radicular Cysts
Parent terms: is a Periodontal Cyst; is a Periapical Diseases
Evidence codes: ISO sequence orthology

Genes annotated directly (1):
- Ccl7 (C-C motif chemokine ligand 7): ISO PMID:20646081
